Organism: Homo sapiens
Source: Harmonizome dataset OMIM Gene-Disease Associations
Set type: phenotype
Association: gene-phenotype associations by literature evidence for phenotype-causing gene mutations
Measurement: association by literature curation

Genes (1):
- ACSL6 (acyl-CoA synthetase long chain family member 6)

Set: myelodysplastic syndrome
Myelodysplastic syndromes are a class of syndromes which involve ineffective production (or dysplasia) of the myeloid class of blood cells.. A clonal hematopoietic disorder characterized by dysplasia and ineffective hematopoiesis in one or more of the hematopoietic cell lines. The dysplasia may be accompanied by an increase in myeloblasts, but the number is less than 20%, which, according to the WHO guidelines, is the requisite threshold for the diagnosis of acute myeloid leukemia. It may occur de novo or as a result of exposure to alkylating agents and/or radiotherapy. (WHO, 2001) (Experimental Factor Ontology, EFO_0000198)
Link: http://www.omim.org/entry/614286
